Organism: Pseudomonas aeruginosa PAO1
Source: Gene Ontology annotations
Aspect: molecular function
Evidence codes: IBA biological aspect of ancestor; IEA electronic annotation

Genes annotated directly (3):
- ftsW (cell division protein FtsW): enables, IBA
- PA4562 (hypothetical protein): enables, IBA; IEA
- rodA (rod shape-determining protein): enables, IBA

GO term: lipid-linked peptidoglycan transporter activity
Enables the directed movement of lipid-linked peptidoglycans into, out of or within a cell, or between cells.
Identifier: GO:0015648
Synonyms: lipid-linked murein transporter activity
Parent terms: is a peptidoglycan transmembrane transporter activity
